Term: smooth muscle
Species: Mus musculus
Database: TISSUES (Jensen lab), knowledge channel; confidence from 1 to 5
Description: Muscle tissue that lacks cross striations, that is made up of elongated spindle-shaped cells having a central nucleus, and that is found in vertebrate visceral structures (as the stomach and bladder) as thin sheets performing functions not subject to conscious control by the mind and in all or most of the musculature of invertebrates other than arthropods.
Identifier: BTO:0001260
Parent terms: is a muscle; part of vertebrate muscular system
Child terms with annotated genes: vascular smooth muscle (1)
Aspect: BrendaTissueOBO

Genes annotated directly (3):
- Cnn1 (calponin 1): confidence 4, UniProtKB-RC
- Cnn2 (calponin 2): confidence 4, UniProtKB-RC
- Vim (vimentin): confidence 4, UniProtKB-RC

Further genes annotated to more specific terms (1):
- Nox1 (NADPH oxidase 1)
